PMC4748538-12864 2016 2423 MOESM5 ESM.xlsx-Add F 4E Comp Down-Reg genes-Unnamed 4
Homo sapiens, Enrichr library Rummagene signatures

Study: PMC4748538
Set type: gene sets mined from supplementary tables of open-access papers
Resource: https://rummagene.com/

Labelled down (199):
TENT5A, CYTIP, IGSF9B, NANP, ZNRF2, MANSC4, PPT2, MT-ND4, CISH, PCYOX1, MDN1, WWC2, KCNK6, BEST3, SLC31A2, BCL6, DENND4A, DIO2, TOB2, PEX2, DNAJB9, EPDR1, FAM135A, FBXL20, CCNYL1,
TINF2, GLI3, LYSMD3, ENTPD4, USPL1, FNDC3A, MTURN, CDC25A, LRRC59, FGR, MCCC2, PRRG2, GADD45B, NUP50, YWHAZ, ADSS1, TMEM64, RASSF4, UBE2J1, YIPF6, PDPK1, DCXR, SERPINB2, HEATR5A, PPM1K,
PRR16, ELOA, LPAR1, RUSC2, SPTSSA, TECTB, SAR1A, MT-ND5, EIF4G1, SLC16A1, IQGAP2, MSR1, H1-0, SEMA4A, NBEA, GCNT4, SMC1A, PSD4, PDPK2P, BLTP2, PATJ, HOOK1, GALNT5, GIPC2, GNA12,
ZNF469, SLC39A14, WNK1, ALOX15, CREB3L1, SLC22A16, MT-ND4L, TOM1L1, ABCG2, FZD5, SLC39A8, CCNYL3, SLC36A1, TNPO1, NOTO, ATOSB, MAML3, CSTF2T, SCN5A, FLVCR1, ATP8B4, RFWD3, SLC5A5, FOLR1, PPP1R2P1,
TMEM132E, NEBL, SLC41A1, AMD1, TOR1AIP2, SLC39A9, HHIPL2, TGFBR1, ETNK1, ATP13A4, RGS5, CLDN8, HLF, CDK12, PDCD10, CCNYL2, EZH2, ART3, OSGIN2, SEMA3F, SLC30A4, POLR3D, LRP12, KANSL2, SOCS7,
TMOD4, ARID2, FGFR1OP2, MT-ATP8, FAM120A, SH3BGRL2, HAPLN3, LPL, GGCX, TENT5C, EHBP1, THRB, CMYA5, PPP1R2, ZNF512B, FRMPD3, RAPGEF5, PEG3, RDH10, FBXL14, GPAM, TMEM171, DNAH11, FCHSD2, GRAMD2A,
GSTM3, RUNDC1, SLC35E1, STARD8, GNE, SPRY4, PCSK6, TMEM165, SLC60A1, GOLGA3, PRRC1, HSPH1, MT-CYB, BHLHA15, PDCL, NIF3L1, ASPA, IGSF5, SLC34A2, SLC35C1, PPP1R2B, CLINT1, SETD1B, SEC22B, RELN,
TGOLN2, DLG1, PPARA, NAV3, SFT2D2, BTN1A1, SERAC1, OCRL, VEGFA, SEC24D, VAMP1, MIEF1, TDG, AMOT, ZNF770, ELMOD3, OAT, SLC25A44, FAM114A1, NR3C2, VPS53, TOB1, ZNF207, PSME3
